PD228892
Homo sapiens, Probes & Drugs

Targets (9):
- KMT2A (lysine methyltransferase 2A): biochemical pActivity 4.95
- AMPC: biochemical pActivity 5.55
- SMN1 (survival of motor neuron 1, telomeric): biochemical pActivity 4.45
- RORC (RAR related orphan receptor C): biochemical pActivity 5.2
- GAA (alpha glucosidase): biochemical pActivity 4.55
- MEN1 (menin 1): biochemical pActivity 4.95
- PTPN11 (protein tyrosine phosphatase non-receptor type 11): biochemical pActivity 4.85
- MAPT (microtubule associated protein tau): biochemical pActivity 4.6
- HPGD (15-hydroxyprostaglandin dehydrogenase): biochemical pActivity 4.6
